# anandamide 14,15 epoxidase activity

Organism: Mus musculus
Source: Gene Ontology annotations
Aspect: molecular function
Evidence codes: IEA electronic annotation; ISO sequence orthology; ISS sequence or structural similarity

Catalysis of the reaction: N-(5Z,8Z,11Z,14Z-eicosatetraenoyl)-ethanolamine + O2 + reduced [NADPH--hemoprotein reductase] = H+ + H2O + N-(14,15-epoxy-5Z,8Z,11Z-eicosatrienoyl)-ethanolamine + oxidized [NADPH--hemoprotein reductase].

Genes annotated directly (1):
- Cyp4x1 (cytochrome P450, family 4, subfamily x, polypeptide 1): enables, ISS; IEA; ISO

Genes annotated directly: enables, ISO (14):
Cyp2b10 Cyp2b13 Cyp2b19 Cyp2b23 Cyp2b9 Cyp2d10 Cyp2d11 Cyp2d12 Cyp2d22 Cyp2d26 Cyp2d34 Cyp2d40 Cyp2d9 Cyp3a13

Identifier: GO:0062189
Parent terms: is a anandamide epoxidase activity
